manganese ion binding
Macaca mulatta, Gene Ontology annotations

Binding to a manganese ion (Mn).

Identifier: GO:0030145
Synonyms: manganese binding; Mn binding
Parent terms: is a transition metal ion binding
Aspect: molecular function
Evidence codes: IBA biological aspect of ancestor; IEA electronic annotation; ISS sequence or structural similarity

Genes annotated directly (3):
- SOD2 (superoxide dismutase 2): enables, IBA; IEA; ISS
- PCK2 (phosphoenolpyruvate carboxykinase 2, mitochondrial): enables, IBA; IEA
- PCK1 (phosphoenolpyruvate carboxykinase 1): enables, IBA; IEA

Genes annotated directly: enables, IEA (46):
- ABL1 (ABL proto-oncogene 1, non-receptor tyrosine kinase)
- ABL2 (ABL proto-oncogene 2, non-receptor tyrosine kinase)
- ANKLE1 (ankyrin repeat and LEM domain containing 1)
- B4GALT1 (beta-1,4-galactosyltransferase 1)
- B4GALT7 (beta-1,4-galactosyltransferase 7)
- DCP2 (decapping mRNA 2)
- DYRK2 (dual specificity tyrosine phosphorylation regulated kinase 2)
- EXD2 (exonuclease 3'-5' domain containing 2)
- EXTL2 (exostosin like glycosyltransferase 2)
- FAM20C (FAM20C golgi associated secretory pathway kinase)
- GALNT1 (polypeptide N-acetylgalactosaminyltransferase 1)
- GALNT2 (polypeptide N-acetylgalactosaminyltransferase 2)
- GALNT3 (polypeptide N-acetylgalactosaminyltransferase 3)
- GYG1 (glycogenin 1)
- HMGCL (3-hydroxy-3-methylglutaryl-CoA lyase)
- IMPA1 (inositol monophosphatase 1)
- LAP3 (leucine aminopeptidase 3)
- LARGE1 (LARGE xylosyl- and glucuronyltransferase 1)
- LARGE2 (LARGE xylosyl- and glucuronyltransferase 2)
- ME1 (malic enzyme 1)
- MGAT1 (alpha-1,3-mannosyl-glycoprotein 2-beta-N-acetylglucosaminyltransferase)
- MGAT2 (alpha-1,6-mannosyl-glycoprotein 2-beta-N-acetylglucosaminyltransferase)
- MGAT5 (alpha-1,6-mannosylglycoprotein 6-beta-N-acetylglucosaminyltransferase)
- MGAT5B (alpha-1,6-mannosylglycoprotein 6-beta-N-acetylglucosaminyltransferase B)
- MRE11 (MRE11 homolog, double strand break repair nuclease)
- MTPAP (mitochondrial poly(A) polymerase)
- NPEPL1 (aminopeptidase like 1)
- NUDT7 (nudix hydrolase 7)
- PEPD (peptidase D)
- POMGNT1 (protein O-linked mannose N-acetylglucosaminyltransferase 1 (beta 1,2-))
- PPEF1 (protein phosphatase with EF-hand domain 1)
- PPEF2 (protein phosphatase with EF-hand domain 2)
- PPM1A (protein phosphatase, Mg2+/Mn2+ dependent 1A)
- PPM1B (protein phosphatase, Mg2+/Mn2+ dependent 1B)
- PPM1K (protein phosphatase, Mg2+/Mn2+ dependent 1K)
- PPM1N (protein phosphatase, Mg2+/Mn2+ dependent 1N (putative))
- PRIMPOL (primase and DNA directed polymerase)
- PRKACA (protein kinase cAMP-activated catalytic subunit alpha)
- SMG6 (SMG6 nonsense mediated mRNA decay factor)
- STX16 (syntaxin 16)
- TDP2 (tyrosyl-DNA phosphodiesterase 2)
- TSSK3 (testis specific serine kinase 3)
- WRN (WRN RecQ like helicase)
- XPNPEP1 (X-prolyl aminopeptidase 1)
- XPNPEP3 (X-prolyl aminopeptidase 3)
- XXYLT1 (xyloside xylosyltransferase 1)

Genes annotated directly: enables, IBA (4):
- ADPRM (ADP-ribose/CDP-alcohol diphosphatase, manganese dependent)
- ARG1 (arginase 1)
- ARG2 (arginase 2)
- FEN1 (flap structure-specific endonuclease 1)
